Disease: Diabetes Mellitus
Species: Homo sapiens
Database: DisGeNET, curated associations
UMLS: C0011849
Class: Disease or Syndrome

Associated genes (32):
- INS (insulin): score 0.70; CTD; 8 papers
- PPARG (peroxisome proliferator activated receptor gamma): score 0.50; CTD; 1 papers
- CP (ceruloplasmin): score 0.46; CTD; 1 papers
- RAC1 (Rac family small GTPase 1): score 0.45; CTD; 1 papers
- APPL1 (adaptor protein, phosphotyrosine interacting with PH domain and leucine zipper 1): score 0.43; GENOMICS_ENGLAND; 0 papers
- EIF2S3 (eukaryotic translation initiation factor 2 subunit gamma): score 0.41; GENOMICS_ENGLAND; 1 papers
- CAT (catalase): score 0.40; CTD; 1 papers
- FN1 (fibronectin 1): score 0.40; CTD; 1 papers
- IRS1 (insulin receptor substrate 1): score 0.40; CTD; 1 papers
- LEPR (leptin receptor): score 0.40; CTD; 1 papers
- MT-ATP6 (mitochondrially encoded ATP synthase 6): score 0.40; CTD; 1 papers
- POMC (proopiomelanocortin): score 0.40; CTD; 1 papers
- PON1 (paraoxonase 1): score 0.40; CTD; 2 papers
- PTGS2 (prostaglandin-endoperoxide synthase 2): score 0.40; CTD; 1 papers
- SOD1 (superoxide dismutase 1): score 0.40; CTD; 1 papers
- NR1I2 (nuclear receptor subfamily 1 group I member 2): score 0.40; CTD; 1 papers
- ADIPOQ (adiponectin, C1Q and collagen domain containing): score 0.40; CTD; 1 papers
- SIRT1 (sirtuin 1): score 0.40; CTD; 1 papers
- AOC3 (amine oxidase copper containing 3): score 0.39; CTD; 1 papers
- PAX6 (paired box 6): score 0.38; GENOMICS_ENGLAND; 0 papers
- CYBB (cytochrome b-245 beta chain): score 0.36; CTD; 1 papers
- NR1I3 (nuclear receptor subfamily 1 group I member 3): score 0.35; CTD; 1 papers
- MAP3K5 (mitogen-activated protein kinase kinase kinase 5): score 0.34; CTD; 1 papers
- MT2A (metallothionein 2A): score 0.34; CTD; 1 papers
- NCF1 (neutrophil cytosolic factor 1): score 0.33; CTD; 1 papers
- CPT1A (carnitine palmitoyltransferase 1A): score 0.32; CTD; 1 papers
- ALPK1 (alpha kinase 1): score 0.32; CTD; 1 papers
- KIF1A (kinesin family member 1A): score 0.31; CTD; 1 papers
- THBS2 (thrombospondin 2): score 0.31; CTD; 1 papers
- ADRB1 (adrenoceptor beta 1): score 0.30; CTD; 1 papers
- KIF5B (kinesin family member 5B): score 0.30; CTD; 1 papers
- ZFP57 (ZFP57 zinc finger protein): score 0.30; CTD; 1 papers
